Bartter disease
Danio rerio, Alliance of Genome Resources disease annotations

A group of disorders caused by defective salt reabsorption in the ascending LOOP OF HENLE. It is characterized by severe salt-wasting, HYPOKALEMIA; HYPERCALCIURIA; metabolic ALKALOSIS, and hyper-reninemic HYPERALDOSTERONISM without HYPERTENSION. There are several subtypes including ones due to mutations in the renal specific SODIUM-POTASSIUM-CHLORIDE SYMPORTERS.

Identifier: DOID:445
Synonyms: aldosteronism with hyperplasia of the adrenal cortex; Bartter's Disease; Bartter's syndrome; Bartters Disease; Bartters syndrome; Bartter syndrome
Parent terms: is a monogenic disease; is a syndrome; is a primary hyperaldosteronism; is a renal tubular transport disease
Child terms with annotated genes: Bartter disease type 1 (1); Bartter disease type 2 (7); Bartter disease type 3 (1); Bartter disease type 4A (1); Bartter disease type 4b (1); Bartter disease type 5 (1)
Evidence codes: IEA electronic annotation

Associated genes (3):
- bsnd (barttin CLCNK type accessory subunit beta): implicated via orthology, IEA based on BSND (Hsa)
- clcnk (chloride voltage-gated channel K): implicated via orthology, IEA based on Clcnkb (Mmu)
- slc12a1 (solute carrier family 12 member 1): implicated via orthology, IEA based on SLC12A1 (Hsa)

Further genes annotated to more specific terms (8):
kcnj1a.1, kcnj1a.2, kcnj1a.3, kcnj1a.4, kcnj1a.5, kcnj1a.6, kcnj1b, ndnl2
